# esophageal disease

Organism: Caenorhabditis elegans
Source: Alliance of Genome Resources disease annotations
Evidence codes: IEA electronic annotation

A gastrointestinal system disease that is located in the esophagus.

Associated genes (2):
- cki-2 (Cyclin-dependent kinase inhibitor domain-containing protein): marker via orthology, IEA based on CDKN1A (Hsa)
- trpa-1 (Ion transport domain-containing protein;Transient receptor potential cation channel subfamily A member 1 homolog): implicated via orthology, IEA based on TRPA1 (Hsa)

Further genes annotated to more specific terms (245):
aat-1, aat-2, aat-3, abl-1, acr-10, acr-11, acr-14, acr-15, acr-16, acr-19, acr-25, acr-3, acr-7, acr-8, acr-9, age-1, agt-1, akt-1, akt-2, ascc-1, atm-1, bec-1, brc-1, bud-13, C03H5.4,
C18H7.4, C25A8.5, C35E7.10, C53B4.3, C55C3.4, cah-5, cdc-5L, cdh-4, cec-1, ced-1, ced-3, ced-9, ceh-2, ceh-20, ceh-40, ceh-60, cgr-1, che-3, clp-1, clp-3, clp-4, clp-6, clp-7, coh-1, cpr-1,
cpr-2, cpr-3, cpr-4, cpr-5, cpr-6, cpr-8, cpr-9, crt-1, csp-3, cyp-23A1, cyp-29A4, cyp-33A1, cyp-33B1, cyp-33C1, cyp-33C11, cyp-33C12, cyp-33C2, cyp-33C3, cyp-33C4, cyp-33C5, cyp-33C6, cyp-33C7, cyp-33C8, cyp-33C9, cyp-33D1,
cyp-33D3, cyp-33E1, cyp-33E2, cyp-34A1, cyp-34A10, cyp-34A2, cyp-34A5, cyp-34A6, cyp-34A7, cyp-34A8, cyp-34A9, cyp-35A1, cyp-35A2, cyp-35A3, cyp-35A4, cyp-35A5, cyp-35B1, cyp-35B2, cyp-35B3, cyp-35C1, cyp-35D1, cyp-36A1, cyp-44A1, dach-1, daf-12,
daf-18, daf-4, dbl-1, DC2.5, dhrr-1, dhs-7, dhs-8, din-1, dpf-1, dpf-2, E04F6.15, eat-2, efn-2, efn-3, efn-4, eftu-2, egl-15, elt-1, ercc-1, exc-14, F23C8.7, F32A5.8, F32H5.1, F35B3.7, F35G2.1,
F47B7.2, F56A4.3, F56A4.4, F57B9.8, F59A3.8, fkh-7, frk-1, frm-1, fubl-1, fubl-2, fubl-3, fubl-4, gap-2, glct-1, glct-2, glct-3, glct-4, glct-5, glct-6, glt-4, gpx-3, gpx-4, gpx-5, grd-1, grd-11,
grd-2, gst-1, gst-10, gst-23, gst-25, gst-41, haf-7, haf-8, hmp-1, hog-1, idh-2, ifc-1, ifd-2, jmjd-2, jmjd-3.2, jun-1, K03B8.6, K10H10.6, kin-14, kin-24, kin-26, kin-5, kpc-1, let-23, let-526,
let-756, lmn-1, M176.9, mdl-1, mes-2, mlh-1, msh-2, mua-3, nhr-48, npp-22, odc-1, osm-1, pal-1, pbs-1, pcaf-1, pha-4, ptc-1, ptc-3, R05H5.4, rbr-2, ref-2, rfc-1, rict-1, rnt-1, rom-3,
rom-4, scc-1, set-11, set-16, set-28, set-9, sod-2, sod-3, sox-2, spe-54, ssu-1, sta-1, T06C10.3, T10H10.2, T13H5.8, T21G5.1, T23G5.2, T25B9.4, tcab-1, tra-1, trt-1, unc-38, unc-40, unc-63, utx-1,
vab-1, vab-2, ver-1, ver-3, ver-4, W07B8.4, wrt-4, wrt-7, xpo-1, Y116A8C.24, Y43C5B.2, Y45G12C.3, Y47D9A.1, ZC581.7, zig-10, ZK622.1, zmp-5, zmp-6, zoo-1, ztf-14

Identifier: DOID:6050
Synonyms: esophageal diseases
Parent terms: is a gastrointestinal system disease
Child terms with annotated genes: esophageal atresia (13); esophagitis (53); Esophageal Neoplasms (161); Deglutition Disorders (10); Esophageal Fistula (16); dyskinesia of esophagus (9); Barrett's esophagus (21)
